# Diabetes Mellitus, Insulin-Dependent

Organism: Homo sapiens
Source: DisGeNET, curated associations
Class: Disease or Syndrome

Associated genes (45):
- PTPN22 (protein tyrosine phosphatase non-receptor type 22): score 0.90; CTD, UNIPROT; 3 papers
- INS (insulin): score 0.70; CTD; 1 papers
- HNF1A (HNF1 homeobox A): score 0.70; CTD, GENOMICS_ENGLAND; 0 papers
- HP (haptoglobin): score 0.60; CTD; 1 papers
- IFNG (interferon gamma): score 0.60; CTD; 1 papers
- HLA-DQA1 (major histocompatibility complex, class II, DQ alpha 1): score 0.50; CTD; 1 papers
- HLA-DQB1 (major histocompatibility complex, class II, DQ beta 1): score 0.50; CTD; 1 papers
- HLA-DRB1 (major histocompatibility complex, class II, DR beta 1): score 0.50; CTD; 1 papers
- IL2RA (interleukin 2 receptor subunit alpha): score 0.50; CTD; 4 papers
- IL10 (interleukin 10): score 0.50; CTD; 1 papers
- CLEC16A (C-type lectin domain containing 16A): score 0.50; CTD; 2 papers
- FOXP3 (forkhead box P3): score 0.50; GENOMICS_ENGLAND; 0 papers
- CASP12 (caspase 12 (gene/pseudogene)): score 0.50; CTD; 1 papers
- SH2B3 (SH2B adaptor protein 3): score 0.46; CTD; 1 papers
- GLIS3 (GLIS family zinc finger 3): score 0.44; CTD; 1 papers
- CTSH (cathepsin H): score 0.43; CTD; 1 papers
- TYK2 (tyrosine kinase 2): score 0.43; CTD; 1 papers
- BACH2 (BACH transcriptional regulator 2): score 0.43; CTD; 1 papers
- CD69 (CD69 molecule): score 0.41; CTD; 1 papers
- C1QTNF6 (C1q and TNF related 6): score 0.41; CTD; 1 papers
- CAT (catalase): score 0.40; CTD; 1 papers
- CRP (C-reactive protein): score 0.40; CTD; 1 papers
- IGF1 (insulin like growth factor 1): score 0.40; CTD; 1 papers
- IL6 (interleukin 6): score 0.40; CTD; 0 papers
- NOS3 (nitric oxide synthase 3): score 0.40; CTD; 1 papers
- PRKCQ (protein kinase C theta): score 0.40; CTD; 1 papers
- TNF (tumor necrosis factor): score 0.40; CTD; 1 papers
- KCNJ11 (potassium inwardly rectifying channel subfamily J member 11): score 0.38; CTD; 1 papers
- PAX4 (paired box 4): score 0.37; CTD; 0 papers
- SLC29A3 (solute carrier family 29 member 3): score 0.36; CTD; 2 papers
- SLC11A1 (solute carrier family 11 member 1): score 0.35; CTD; 1 papers
- STAT3 (signal transducer and activator of transcription 3): score 0.35; CTD; 1 papers
- FGF21 (fibroblast growth factor 21): score 0.34; CTD; 1 papers
- IL27 (interleukin 27): score 0.34; CTD; 1 papers
- CP (ceruloplasmin): score 0.33; CTD; 1 papers
- ITPR3 (inositol 1,4,5-trisphosphate receptor type 3): score 0.33; CTD; 0 papers
- ABCC8 (ATP binding cassette subfamily C member 8): score 0.33; CTD; 1 papers
- NOS1 (nitric oxide synthase 1): score 0.32; CTD; 1 papers
- HSD11B2 (hydroxysteroid 11-beta dehydrogenase 2): score 0.31; CTD; 1 papers
- IL20 (interleukin 20): score 0.31; CTD; 1 papers
- CHRM2 (cholinergic receptor muscarinic 2): score 0.30; CTD; 1 papers
- DDIT3 (DNA damage inducible transcript 3): score 0.30; CTD; 1 papers
- CCL20 (C-C motif chemokine ligand 20): score 0.30; CTD; 1 papers
- AIFM1 (apoptosis inducing factor mitochondria associated 1): score 0.30; CTD; 1 papers
- IL19 (interleukin 19): score 0.30; CTD; 1 papers

UMLS: C0011854
